GO term: antiporter activity
Species: Macaca mulatta
Database: Gene Ontology annotations
Description: Enables the active transport of a solute across a membrane by a mechanism whereby two or more species are transported in opposite directions in a tightly coupled process not directly linked to a form of energy other than chemiosmotic energy. The reaction is: solute A(out) + solute B(in) = solute A(in) + solute B(out).
Identifier: GO:0015297
Synonyms: countertransporter activity; exchange transporter activity; solute:solute antiporter activity
Parent terms: is a secondary active transmembrane transporter activity
Child terms with annotated genes: acetylcholine:proton antiporter activity (1); solute:inorganic anion antiporter activity (35); ATP:ADP antiporter activity (5); folate:monoatomic anion antiporter activity (1); monoamine:proton antiporter activity (4); polyamine:proton antiporter activity (1); cystine:glutamate antiporter activity (1); oxoglutarate:malate antiporter activity (1); azole:proton antiporter activity (1); L-lysine:L-arginine antiporter activity (1); metal cation:monoatomic cation antiporter activity (39); bicarbonate:monoatomic anion antiporter activity (15); amino acid:monoatomic cation antiporter activity (4); polyspecific organic cation:proton antiporter activity (2); S-adenosyl-L-methionine:S-adenosyl-L-homocysteine antiporter activity (1); broad specificity neutral L-amino acid:basic L-amino acid antiporter activity (1)
Aspect: molecular function
Evidence codes: IBA biological aspect of ancestor; IEA electronic annotation

Genes annotated directly (3):
- SLC22A6 (solute carrier family 22 member 6): enables, IBA; IEA
- SLC22A8 (solute carrier family 22 member 8): enables, IBA; IEA
- SLC35D1 (solute carrier family 35 member D1): enables, IBA; IEA

Genes annotated directly: enables, IEA (31):
- CLCN4 (chloride voltage-gated channel 4)
- SLC18A1 (solute carrier family 18 member A1)
- SLC18A2 (solute carrier family 18 member A2)
- SLC19A1 (solute carrier family 19 member 1)
- SLC1A5 (solute carrier family 1 member 5)
- SLC25A12 (solute carrier family 25 member 12)
- SLC25A13 (solute carrier family 25 member 13)
- SLC25A15 (solute carrier family 25 member 15)
- SLC25A23 (solute carrier family 25 member 23)
- SLC35A1 (solute carrier family 35 member A1)
- SLC47A1 (solute carrier family 47 member 1)
- SLC47A2 (solute carrier family 47 member 2)
- SLC6A4 (solute carrier family 6 member 4)
- SLC7A5 (solute carrier family 7 member 5)
- SLC7A8 (solute carrier family 7 member 8)
- SLC7A9 (solute carrier family 7 member 9)
- SLC9A1 (solute carrier family 9 member A1)
- SLC9A2 (solute carrier family 9 member A2)
- SLC9A3 (solute carrier family 9 member A3)
- SLC9A4 (solute carrier family 9 member A4)
- SLC9A5 (solute carrier family 9 member A5)
- SLC9A6 (solute carrier family 9 member A6)
- SLC9A7 (solute carrier family 9 member A7)
- SLC9A8 (solute carrier family 9 member A8)
- SLC9A9 (solute carrier family 9 member A9)
- SLC9B1 (solute carrier family 9 member B1)
- SLC9B2 (solute carrier family 9 member B2)
- SLC9C1 (solute carrier family 9 member C1)
- SLC9C2 (solute carrier family 9 member C2 (putative))
- SLC9D1 (solute carrier family 9 member D1)
- UCP2 (uncoupling protein 2)

Genes annotated directly: enables, IBA (10):
SLC35E2, SLC35E3, SLC35D3, SLC35C1, SLC35E1, SLC35H1, SLC35D2, SLC25A42, SLC35D4, SLC35E4

Further genes annotated to more specific terms (66):
- SLC38A3 (solute carrier family 38 member 3)
- SLC4A4 (solute carrier family 4 member 4)
- SLC26A9 (solute carrier family 26 member 9)
- SLC18B1 (solute carrier family 18 member B1)
- LOC695041 (mitochondrial adenyl nucleotide antiporter SLC25A24-like)
- SLC26A4 (solute carrier family 26 member 4)
- GHITM (growth hormone inducible transmembrane protein)
- SLC4A7 (solute carrier family 4 member 7)
- CHP1 (calcineurin like EF-hand protein 1)
- SLC30A2 (solute carrier family 30 member 2)
- SLC25A14 (solute carrier family 25 member 14)
- SLC41A1 (solute carrier family 41 member 1)
- SLC30A8 (solute carrier family 30 member 8)
- SLC24A4 (solute carrier family 24 member 4)
- SLC25A31 (solute carrier family 25 member 31)
- SLC26A7 (solute carrier family 26 member 7)
- SLC25A4 (solute carrier family 25 member 4)
- SLC30A10 (solute carrier family 30 member 10)
- SLC7A6 (solute carrier family 7 member 6)
- SLC25A25 (solute carrier family 25 member 25)
- SLC37A1 (solute carrier family 37 member 1)
- SLC4A9 (solute carrier family 4 member 9)
- SLC8A3 (solute carrier family 8 member A3)
- SLC8A2 (solute carrier family 8 member A2)
- SLC8B1 (solute carrier family 8 member B1)
- SLC26A11 (solute carrier family 26 member 11)
- SLC25A43 (solute carrier family 25 member 43)
- SLC26A3 (solute carrier family 26 member 3)
- SLC25A26 (solute carrier family 25 member 26)
- SLC25A11 (solute carrier family 25 member 11)
- CLCN3 (chloride voltage-gated channel 3)
- SLC24A1 (solute carrier family 24 member 1)
- LOC719811 (ADP/ATP translocase 3)
- SLC37A2 (solute carrier family 37 member 2)
- SLC4A11 (solute carrier family 4 member 11)
- SLC26A8 (solute carrier family 26 member 8)
- SLC25A5 (solute carrier family 25 member 5)
- SLC4A5 (solute carrier family 4 member 5)
- SLC7A11 (solute carrier family 7 member 11)
- SLC18A3 (solute carrier family 18 member A3)
- SLC26A5 (solute carrier family 26 member 5)
- SLC37A4 (solute carrier family 37 member 4)
- SLC4A1 (solute carrier family 4 member 1)
- SLC32A1 (solute carrier family 32 member 1)
- SLC24A2 (solute carrier family 24 member 2)
- SLC25A24 (solute carrier family 25 member 24)
- SLC26A1 (solute carrier family 26 member 1)
- SLC25A30 (solute carrier family 25 member 30)
- LETM1 (leucine zipper and EF-hand containing transmembrane protein 1)
- SLC41A3 (solute carrier family 41 member 3)
- SLC4A10 (solute carrier family 4 member 10)
- SLC11A1 (solute carrier family 11 member 1)
- SLC24A5 (solute carrier family 24 member 5)
- SLC4A3 (solute carrier family 4 member 3)
- SLC24A3 (solute carrier family 24 member 3)
- SLC38A5 (solute carrier family 38 member 5)
- SLC4A8 (solute carrier family 4 member 8)
- LOC114669760
- SLC26A2 (solute carrier family 26 member 2)
- SLC26A6 (solute carrier family 26 member 6)
- SLC8A1 (solute carrier family 8 member A1)
- SLC25A41 (solute carrier family 25 member 41)
- SLC4A2 (solute carrier family 4 member 2)
- CLCN7 (chloride voltage-gated channel 7)
- TMEM65 (transmembrane protein 65)
- SLC30A1 (solute carrier family 30 member 1)
